SUFU (Homo sapiens): relations recorded in curated interaction databases

SUFU interacts with ABI3 (IntAct/BioGRID) [PMID 32296183]; ALDH1B1 (IntAct/BioGRID) [PMID 26186194, 28514442, 33961781]; ARHGAP12 (BioGRID) [PMID 33961781]; ARHGAP36 (BioGRID) [PMID 25024229]; ARHGAP9 (IntAct/BioGRID) [PMID 32203420]; ATN1 (IntAct) [PMID 32814053]; ATPSCKMT (BioGRID) [PMID 33961781]; BFSP2 (IntAct/BioGRID) [PMID 28514442, 32296183, 33961781]; BICD1 (BioGRID) [PMID 28718761]; BICD2 (BioGRID) [PMID 28718761]; BMP4 (IntAct/BioGRID) [PMID 28514442, 33961781]; BTRC (HPRD) [PMID 10564661]; C6orf15 (BioGRID) [PMID 33961781]; CCNO (BioGRID) [PMID 33961781]; CDC25C (IntAct/BioGRID) [PMID 27432908, 27880917, 28514442, 28675297, 33961781]; CRTC2 (IntAct/BioGRID) [PMID 32296183]; CRX (IntAct/BioGRID) [PMID 32296183]; CUL3 (BioGRID) [PMID 35563538]; DISC1 (IntAct/BioGRID) [PMID 32296183]; DPP3 (HPRD) [PMID 16189514]; EDEM1 (IntAct/BioGRID) [PMID 26496610, 33961781]; EGLN3 (IntAct/BioGRID) [PMID 26972000]; F8 (BioGRID) [PMID 29515120]; FAM90A1 (IntAct/BioGRID) [PMID 26186194, 28514442, 33961781, 35016035]; FBXL17 (BioGRID) [PMID 24035498, 27234298, 31560077].
SUFU interacts with FXR1 (IntAct/BioGRID) [PMID 32296183]; GLI1 (IntAct/BioGRID/HPRD) [PMID 10559945, 10564661, 11960000, 12068298, 12426310, 19371734 and 13 more]; GLI2 (IntAct/BioGRID/HPRD) [PMID 10564661, 12068298, 19371734, 33961781, 35140242]; GLI3 (IntAct/BioGRID/HPRD) [PMID 10564661, 19371734, 24311597, 29515120, 35140242]; GLIS3 (IntAct/BioGRID/HPRD) [PMID 16189514, 20211142, 21543335, 26147758]; GSK3A (BioGRID) [PMID 36779422]; GSK3B (BioGRID) [PMID 36779422]; HDX (IntAct/BioGRID) [PMID 20211142, 32296183]; HMGA1 (HPRD) [PMID 14611647]; HNRNPA1 (HPRD) [PMID 14611647]; HOOK1 (BioGRID) [PMID 28718761]; IGF2 (BioGRID) [PMID 33961781]; ITCH (BioGRID) [PMID 29515120]; KDM5C (BioGRID) [PMID 33961781]; KLK6 (IntAct) [PMID 32814053]; KRT27 (IntAct/BioGRID) [PMID 32296183]; KRT75 (IntAct/BioGRID) [PMID 32296183]; L3MBTL3 (IntAct/BioGRID) [PMID 32296183]; LAMTOR3 (HPRD) [PMID 14611647]; LCA5 (IntAct/BioGRID) [PMID 32296183]; LDLRAD4 (IntAct/BioGRID) [PMID 26186194, 28514442, 33961781]; LGALS3 (HPRD) [PMID 14611647]; LIPT1 (IntAct/BioGRID) [PMID 26186194, 28514442, 33961781]; LOXL3 (IntAct/BioGRID) [PMID 28514442, 33961781]; LRRC36 (IntAct/BioGRID) [PMID 28514442, 33961781].
SUFU interacts with LZTS1 (IntAct/BioGRID) [PMID 32296183]; MACROD2 (BioGRID) [PMID 35831314]; MAGEL2 (IntAct/BioGRID) [PMID 32296183]; MAP3K3 (BioGRID) [PMID 29662197]; MAX (BIND) [PMID 12808131]; MEOX2 (BioGRID) [PMID 32296183]; MEX3B (BioGRID) [PMID 29395067]; MID1IP1 (IntAct/BioGRID/HPRD) [PMID 16189514, 33961781]; MYEOV (BioGRID) [PMID 33961781]; NCOA3 (HPRD) [PMID 14611647]; NFATC3 (IntAct/BioGRID) [PMID 26186194, 28514442, 33961781]; NME4 (IntAct) [PMID 32296183]; NR2E1 (IntAct/BioGRID) [PMID 26186194, 28514442, 33961781]; NXPH3 (IntAct/BioGRID) [PMID 26186194, 28514442, 33961781]; NYAP2 (BioGRID) [PMID 33961781]; OVOL1 (IntAct/BioGRID) [PMID 28514442, 33961781]; PCK2 (IntAct/BioGRID) [PMID 28514442, 33961781]; PDPR (BioGRID) [PMID 35831314]; PEX11A (IntAct/BioGRID) [PMID 28514442]; PEX26 (IntAct/BioGRID) [PMID 16189514]; PIAS1 (HPRD) [PMID 14611647]; PRPF31 (IntAct/BioGRID) [PMID 28514442, 33961781]; PTEN (BioGRID) [PMID 34021128]; QPRT (IntAct/BioGRID/HPRD) [PMID 16189514]; RBPJ (HPRD) [PMID 14611647].
SUFU interacts with RCN3 (IntAct/BioGRID/HPRD) [PMID 16189514, 32296183]; RNF19A (HPRD) [PMID 14611647]; RUNX3 (BioGRID) [PMID 31278361]; SAP18 (BioGRID/HPRD) [PMID 11960000, 14611647, 17002296]; SETDB1 (HPRD) [PMID 14611647]; SH3RF1 (BioGRID) [PMID 32296183]; SIN3A (HPRD) [PMID 11960000]; SLC35A1 (HPRD) [PMID 16189514]; SLC41A3 (IntAct/BioGRID) [PMID 32296183]; STK36 (IntAct/BioGRID/HPRD) [PMID 10806483, 25241761]; STX19 (IntAct/BioGRID) [PMID 32296183]; TAF1 (BIND) [PMID 12808131]; TLE5 (IntAct/BioGRID) [PMID 32296183]; TOMM20 (IntAct/BioGRID) [PMID 29568061]; TOP3B (BioGRID) [PMID 35748872]; TTLL3 (IntAct/BioGRID) [PMID 26186194, 28514442, 33961781]; UBE3D (IntAct/BioGRID) [PMID 28514442, 33961781]; ZBTB46 (IntAct/BioGRID) [PMID 26186194, 28514442]; ZFC3H1 (IntAct/BioGRID) [PMID 28514442, 33961781]; ZFP36 (BioGRID) [PMID 29395067]; ZIC1 (IntAct/BioGRID) [PMID 32296183]; ZNF114 (IntAct/BioGRID) [PMID 32296183]; ZNF213 (BioGRID) [PMID 33961781]; ZNF219 (HPRD) [PMID 14611647]; ZNF263 (IntAct/BioGRID/HPRD) [PMID 16189514, 31515488].
SUFU interacts with ZNF330 (IntAct/BioGRID) [PMID 32296183]; ZNF446 (IntAct/BioGRID/HPRD) [PMID 16189514, 32296183]; ZNF747 (IntAct/BioGRID) [PMID 20211142, 25416956, 28514442, 31515488, 33961781]; ZNF763 (IntAct/BioGRID) [PMID 32296183]; ZNF764 (IntAct/BioGRID) [PMID 16189514, 28514442, 32296183, 33961781]; ZNF785 (IntAct/BioGRID) [PMID 28514442, 33961781]; ZSCAN18 (IntAct/BioGRID) [PMID 32296183, 33961781].
SUFU is in a complex with GLI1 (IntAct) [PMID 14681455]; GLI2 (IntAct) [PMID 14681455]; GLI3 (IntAct) [PMID 14681455]; GLIS3 (CORUM) [PMID 21543335].